# metathoracic trochanter

Organism: Drosophila melanogaster
Source: FlyBase phenotype annotations (phenotypic class, or the anatomical structure affected)

Segment of the metathoracic leg. Proximally, it articulates with the coxa and distally with the femur.

Genes whose perturbation gives this phenotype (2):
- Pcl (Polycomblike): Pcl<1> PMID:6813190; Pcl<3> PMID:6813190
- wg (wingless): wg<P> PMID:9338778; wg<l-16> PMID:9338778

Identifier: FBbt:00004710
Synonyms: T3 trochanter
Parent terms: is a trochanter; part of metathoracic leg
